Organism: Mus musculus
Source: Gene Ontology annotations
Aspect: molecular function
Evidence codes: EXP inferred from experiment; IBA biological aspect of ancestor; IDA direct assay; IEA electronic annotation; IMP mutant phenotype; IPI physical interaction; ISO sequence orthology; ISS sequence or structural similarity; NAS non-traceable author statement

Genes annotated directly (76):
- Ago2 (argonaute RISC catalytic subunit 2): enables, IDA PMID:20975942; IDA PMID:24101522
- Arc (activity regulated cytoskeletal-associated protein): enables, IEA; ISS; ISO
- C1qbp (complement component 1, q subcomponent binding protein): enables, IDA PMID:22904065
- Calr (calreticulin): enables, IDA PMID:14726956; ISO; IEA
- Celf1 (CUGBP, Elav-like family member 1): enables, IPI with Ppargc1a (has input Ppargc1a) PMID:28763438; IDA (occurs in neocortex; has input Elavl4; has input Elavl4; has input Elavl4; has input Elavl4) PMID:32245946; ISO
- Celf4 (CUGBP, Elav-like family member 4): enables, IDA PMID:11158314; IBA
- Copa (coatomer protein complex subunit alpha): enables, IDA PMID:21300694
- Cpeb1 (cytoplasmic polyadenylation element binding protein 1): enables, IDA (has input Sycp1) PMID:11702780; IDA (has input Sycp3) PMID:11702780
- Dppa5a (developmental pluripotency associated 5A): enables, IDA PMID:16872451; IBA
- Dxo (decapping exoribonuclease): enables, IDA PMID:23523372
- Eif4enif1 (eukaryotic translation initiation factor 4E nuclear import factor 1): enables, IDA PMID:25456498; IBA
- Elavl1 (ELAV like RNA binding protein 1): enables, IDA PMID:17288565; ISO; IEA
- Elavl4 (ELAV like RNA binding protein 4): enables, IDA PMID:17234598; IDA PMID:23836929; ISO
- Fmr1 (fragile X messenger ribonucleoprotein 1): enables, IDA PMID:14613971; IEA; ISS; ISO
- Fxr1 (FMR1 autosomal homolog 1): enables, IDA (has input Cdkn1a; part of post-transcriptional regulation of gene expression) PMID:28204491; IDA PMID:32328638; IDA PMID:35951695; IEA
- Fyttd1 (forty-two-three domain containing 1): enables, IEA; ISS; ISO
- G3bp1 (G3BP stress granule assembly factor 1): enables, IDA (has input Ctnnb1) PMID:21652632; IBA
- Gpatch8 (G patch domain containing 8): enables, IDA PMID:38688280
- Hnrnpc (heterogeneous nuclear ribonucleoprotein C): enables, IDA PMID:9128719; ISO
- Jrk (JRK helix-turn-helix protein): enables, IDA PMID:11756500
- Khsrp (KH-type splicing regulatory protein): enables, IDA PMID:22844247; IEA
- Lin28a (lin-28 homolog A): enables, IDA PMID:17473174; ISS; IBA; IEA; 1 more
- Luc7l3 (LUC7-like 3 (S. cerevisiae)): enables, IEA; ISS; IBA; ISO
- Mbd2 (methyl-CpG binding domain protein 2): enables, IDA PMID:15342650
- Mecp2 (methyl CpG binding protein 2): enables, IDA PMID:15342650
- Mettl14 (methyltransferase 14, N6-adenosine-methyltransferase subunit): enables, ISS; IBA; IEA; ISO; 1 more
- Mir124a-1 (microRNA 124a-1): enables, IDA PMID:19536157
- Mir124a-2 (microRNA 124a-2): enables, IDA PMID:19536157
- Mir124a-3 (microRNA 124a-3): enables, IDA PMID:19536157
- Mir1896 (microRNA 1896): enables, IDA (has input Socs3) PMID:30294880; IMP (has input Socs3) PMID:30294880
- Mir23a (microRNA 23a): enables, IDA (has input Pten) PMID:24101522; IDA (has input Sgms1os1) PMID:24101522
- Mir294 (microRNA 294): enables, IDA PMID:20975942
- Mir409 (microRNA 409): enables, IDA (has input Socs3) PMID:30294880; IMP (has input Socs3) PMID:30294880
- Mir7116 (microRNA 7116): enables, IDA PMID:28543680
- Nanos2 (nanos C2HC-type zinc finger 2): enables, IDA (has input Rhox13) PMID:22190708; IBA
- Ncbp3 (nuclear cap binding subunit 3): enables, IEA; ISS; IBA; ISO
- Noct (nocturnin): enables, IDA PMID:20685873
- Nova1 (NOVA alternative splicing regulator 1): enables, IDA (occurs in brain) PMID:10719891; IDA PMID:14615540; IBA
- Nova2 (NOVA alternative splicing regulator 2): enables, IDA PMID:14615540; IBA
- Nudt21 (nudix hydrolase 21): enables, IEA; ISS; ISO
- Nxf1 (nuclear RNA export factor 1): enables, IDA PMID:15820316
- Nxf2 (nuclear RNA export factor 2): enables, IDA PMID:15820316
- Nxf3 (nuclear RNA export factor 3): enables, IDA PMID:15820316
- Nxf7 (nuclear RNA export factor 7): enables, IDA PMID:15820316
- Pabpc4 (poly(A) binding protein, cytoplasmic 4): enables, IDA PMID:24469397
- Paip2 (polyadenylate-binding protein-interacting protein 2): enables, IDA (occurs in brain) PMID:23622065
- Peg10 (paternally expressed 10): enables, IDA PMID:30951545; IDA PMID:34413232; IBA
- Piwil1 (piwi-like RNA-mediated gene silencing 1): enables, IDA PMID:12062093; IDA PMID:16938833
- Piwil2 (piwi-like RNA-mediated gene silencing 2): enables, IDA PMID:19114715
- Pkm (pyruvate kinase, muscle): enables, IDA PMID:28575669
- Ptbp2 (polypyrimidine tract binding protein 2): enables, IDA PMID:10829067; IDA (occurs in cerebral cortex) PMID:22802532; IBA
- Purb (purine rich element binding protein B): enables, IDA PMID:12933792
- Qki (quaking, KH domain containing RNA binding): enables, IDA PMID:36088389; IMP PMID:36627242; IDA (part of regulation of mRNA splicing, via spliceosome; occurs in nucleus) PMID:29021242; IDA PMID:20956316; 5 more
- Rbfox2 (RNA binding protein, fox-1 homolog (C. elegans) 2): enables, IDA PMID:22357600; IBA
- Rbm14 (RNA binding motif protein 14): enables, IDA (part of mRNA splicing, via spliceosome) PMID:31794640; IBA
- Rbm38 (RNA binding motif protein 38): enables, IMP PMID:19817877; IEA; ISO
- Rbm8a (RNA binding motif protein 8a): enables, IDA PMID:11030346; IEA; IBA
- Rc3h1 (RING CCCH (C3H) domains 1): enables, IDA PMID:23583643; IBA; IEA
- Rc3h2 (ring finger and CCCH-type zinc finger domains 2): enables, IDA PMID:23583643; IBA; IEA
- Rpl13a (ribosomal protein L13A): enables, IDA PMID:23460747; IBA
- Rpl7 (ribosomal protein L7): enables, ISO PMID:8441630
- Samd4b (sterile alpha motif domain containing 4B): enables, IDA (has input Nanos1) PMID:26609159; IBA
- Slbp (stem-loop binding protein): enables, IDA PMID:15358832; IEA; IBA; ISO
- Srrm4 (serine/arginine repetitive matrix 4): enables, IDA PMID:19737518; IBA
- Srsf1 (serine and arginine-rich splicing factor 1): enables, IMP (part of mRNA stabilization; part of interleukin-17-mediated signaling pathway) PMID:21822258; IBA; IEA; ISO PMID:21984414
- Strap (serine/threonine kinase receptor associated protein): enables, IDA (part of alternative mRNA splicing, via spliceosome; part of cell differentiation; part of anatomical structure development; occurs in neuron) PMID:33230114
- Sugp1 (SURP and G patch domain containing 1): enables, IDA PMID:38688280
- Taco1 (translational activator of mitochondrially encoded cytochrome c oxidase I): enables, IDA PMID:27319982
- Thoc2 (THO complex 2): enables, IMP PMID:24315442; IBA
- Thoc5 (THO complex 5): enables, IMP PMID:24315442
- Tsn (translin): enables, IDA (occurs in spermatocyte; occurs in testis; has input Dbil5) PMID:15987823; IDA (occurs in spermatocyte; occurs in testis; has input Ints10) PMID:15987823; IDA (occurs in spermatocyte; occurs in testis; has input Rnf139) PMID:15987823; IDA (occurs in spermatocyte; occurs in testis; has input Arsa) PMID:15987823
- Ybx1 (Y box protein 1): enables, IDA PMID:20713358; IDA PMID:29712925; ISO; IEA
- Ybx2 (Y box protein 2): enables, IDA PMID:12297523; IDA (has input Prm1) PMID:12648488; IDA PMID:15665108; IDA (has input Ybx3) PMID:17035640; 2 more
- Zc3h12a (zinc finger CCCH type containing 12A): enables, EXP PMID:26927947; IBA; IEA; ISO
- Zfp36 (zinc finger protein 36): enables, IDA (occurs in fibroblast) PMID:10751406; IDA PMID:17288565; IDA PMID:27193233; IEA; 2 more
- Zfp36l1 (zinc finger protein 36, C3H type-like 1): enables, IDA PMID:24700863; IEA; ISO PMID:10751406; ISO PMID:15467755

Genes annotated directly: enables, ISO (16):
Eef1a1, Grsf1, Hnrnpa1, Hnrnpd, Mvk, Nup98, Pabpc6, Prrc2b, Rpl5, Rpl6, Rps2, Rps3a1, Rps6, Tyms, Upf3a, Upf3b

Genes annotated directly: enables, IBA (122):
- Actr8 (ARP8 actin-related protein 8)
- Alyref (Aly/REF export factor)
- Alyref2 (Aly/REF export factor 2)
- Alyreffm1 (Aly/REF export factor family member 1)
- Alyreffm10 (Aly/REF export factor family member 10)
- Alyreffm3 (Aly/REF export factor family member 3)
- Atxn2 (ataxin 2)
- Atxn2l (ataxin 2-like)
- Celf3 (CUGBP, Elav-like family member 3)
- Celf5 (CUGBP, Elav-like family member 5)
- Celf6 (CUGBP, Elav-like family member 6)
- Cirbp (cold inducible RNA binding protein)
- Cnbp (cellular nucleic acid binding protein)
- Cpsf7 (cleavage and polyadenylation specific factor 7)
- Cstf2 (cleavage stimulation factor, 3' pre-RNA subunit 2)
- Cstf2t (cleavage stimulation factor, 3' pre-RNA subunit 2, tau)
- Cstf3 (cleavage stimulation factor, 3' pre-RNA, subunit 3)
- D1Pas1 (DNA segment, Chr 1, Pasteur Institute 1)
- Dcp1a
- Dcp1b
- Ddx17 (DEAD box helicase 17)
- Ddx19a (DEAD box helicase 19a)
- Ddx20 (DEAD box helicase 20)
- Ddx21 (DExD box helicase 21)
- Ddx23 (DEAD box helicase 23)
- Ddx25 (DEAD box helicase 25)
- Ddx39a (DEAD box helicase 39a)
- Ddx39b (DEAD box helicase 39b)
- Ddx3y (DEAD box helicase 3, Y-linked)
- Ddx4 (DEAD box helicase 4)
- Ddx41 (DEAD box helicase 41)
- Ddx43 (DEAD box helicase 43)
- Ddx5 (DEAD box helicase 5)
- Ddx50 (DExD box helicase 50)
- Ddx59 (DEAD box helicase 59)
- Ddx6 (DEAD-box helicase 6)
- Dnd1 (DND microRNA-mediated repression inhibitor 1)
- Eif2s2 (eukaryotic translation initiation factor 2 subunit 2 beta)
- Eif4g2 (eukaryotic translation initiation factor 4, gamma 2)
- Eif4g3 (eukaryotic translation initiation factor 4 gamma, 3)
- G3bp2 (G3BP stress granule assembly factor 2)
- Hdlbp (high density lipoprotein (HDL) binding protein)
- Hnrnpa0 (heterogeneous nuclear ribonucleoprotein A0)
- Hnrnpk (heterogeneous nuclear ribonucleoprotein K)
- Hnrnpl (heterogeneous nuclear ribonucleoprotein L)
- Hnrnpm (heterogeneous nuclear ribonucleoprotein M)
- Khdrbs1 (KH domain containing, RNA binding, signal transduction associated 1)
- Khdrbs2 (KH domain containing, RNA binding, signal transduction associated 2)
- Khdrbs3 (KH domain containing, RNA binding, signal transduction associated 3)
- Khnyn (KH and NYN domain containing)
- Larp6 (La ribonucleoprotein 6, translational regulator)
- Lin28b (lin-28 homolog B)
- Lsm14a
- Lsm14b (LSM family member 14B)
- Lsm8 (LSM8 homolog, U6 small nuclear RNA associated)
- Mrpl1 (mitochondrial ribosomal protein L1)
- Mrpl12 (mitochondrial ribosomal protein L12)
- Mrpl13 (mitochondrial ribosomal protein L13)
- Mrps7 (mitchondrial ribosomal protein S7)
- Msi1 (musashi RNA-binding protein 1)
- Msi2 (musashi RNA-binding protein 2)
- Myef2 (myelin basic protein expression factor 2, repressor)
- Nanos1 (nanos C2HC-type zinc finger 1)
- Nanos3 (nanos C2HC-type zinc finger 3)
- Ncbp1 (nuclear cap binding protein subunit 1)
- Nynrin (NYN domain and retroviral integrase containing)
- Pcbp2 (poly(rC) binding protein 2)
- Pcbp3 (poly(rC) binding protein 3)
- Pcbp4 (poly(rC) binding protein 4)
- Poldip3 (polymerase (DNA-directed), delta interacting protein 3)
- Ptbp3 (polypyrimidine tract binding protein 3)
- Pum3 (pumilio RNA-binding family member 3)
- Rbfox1 (RNA binding protein, fox-1 homolog (C. elegans) 1)
- Rbfox3 (RNA binding protein, fox-1 homolog (C. elegans) 3)
- Rbm15b (RNA binding motif protein 15B)
- Rbm20 (RNA binding motif protein 20)
- Rbm3 (RNA binding motif (RNP1, RRM) protein 3)
- Rbm46 (RNA binding motif protein 46)
- Rbm47 (RNA binding motif protein 47)
- Rbm4b (RNA binding motif protein 4B)
- Rbmxl2 (RNA binding motif protein, X-linked-like 2)
- Rbmyf4
- Rbpms (RNA binding protein gene with multiple splicing)
- Rpl24 (ribosomal protein L24)
- Rpl35 (ribosomal protein L35)
- Samd4 (sterile alpha motif domain containing 4)
- Scaf8 (SR-related CTD-associated factor 8)
- Sf1 (splicing factor 1)
- Snrnp35 (small nuclear ribonucleoprotein 35 (U11/U12))
- Snrnp70 (small nuclear ribonucleoprotein 70 (U1))
- Spen (spen family transcription repressor)
- Srbd1 (S1 RNA binding domain 1)
- Srrm2 (serine/arginine repetitive matrix 2)
- Srrm3 (serine/arginine repetitive matrix 3)
- Srsf10 (serine and arginine-rich splicing factor 10)
- Srsf2 (serine and arginine-rich splicing factor 2)
- Srsf3 (serine and arginine-rich splicing factor 3)
- Srsf4 (serine and arginine-rich splicing factor 4)
- Srsf5 (serine and arginine-rich splicing factor 5)
- Srsf6 (serine and arginine-rich splicing factor 6)
- Srsf7 (serine and arginine-rich splicing factor 7)
- Srsf9 (serine and arginine-rich splicing factor 9)
- Ssb (small RNA binding exonuclease protection factor La)
- Stau1 (staufen double-stranded RNA binding protein 1)
- Stau2 (staufen double-stranded RNA binding protein 2)
- Supt5 (suppressor of Ty 5, DSIF elongation factor subunit)
- Tex13a (testis expressed 13A)
- Tex13c1 (TEX13 family member C1)
- Tex13d (TEX13 family member D)
- Thoc2l (THO complex subunit 2-like)
- Tra2a (transformer 2 alpha)
- Utp20 (UTP20 small subunit processome component)
- Ythdc1 (YTH domain containing 1)
- Ythdf1 (YTH N6-methyladenosine RNA binding protein 1)
- Ythdf2 (YTH N6-methyladenosine RNA binding protein 2)
- Ythdf3 (YTH N6-methyladenosine RNA binding protein 3)
- Zc3h11a (zinc finger CCCH type containing 11A)
- Zc3h11d (zinc finger CCCH-type containing 11D)
- Zc3h12b (zinc finger CCCH-type containing 12B)
- Zc3h12c (zinc finger CCCH type containing 12C)
- Zc3h12d (zinc finger CCCH type containing 12D)
- Zfp638 (zinc finger protein 638)

Genes annotated directly: enables, IEA; ISO (9):
- Caprin1 (cell cycle associated protein 1)
- Lrpprc (leucine-rich PPR-motif containing)
- Nelfe (negative elongation factor complex member E, Rdbp)
- Ppp1r21 (protein phosphatase 1, regulatory subunit 21)
- Rps13 (ribosomal protein S13)
- Rps3 (ribosomal protein S3)
- Slirp (SRA stem-loop interacting RNA binding protein)
- Slpi (secretory leukocyte peptidase inhibitor)
- Xpo5 (exportin 5)

Genes annotated directly: enables, ISS; IBA; ISO (5):
- Cluh (clustered mitochondria homolog)
- Rbmxl1 (RNA binding motif protein, X-linked like-1)
- Tra2b (transformer 2 beta)
- Esrp1 (epithelial splicing regulatory protein 1)
- Ddx3x (DEAD box helicase 3, X-linked)

Genes annotated directly: enables, ISO; IEA (4):
- Apobec1
- Hnrnpa3 (heterogeneous nuclear ribonucleoprotein A3)
- Hsp90aa1 (heat shock protein 90, alpha (cytosolic), class A member 1)
- Pabpc1 (poly(A) binding protein, cytoplasmic 1)

Genes annotated directly: enables, IBA; ISO (14):
Rbmx, Rbmyf6, Ptbp1, A1cf, Gm7324, Eif4a3l2, Rbmy, Eif4g1, Rbmyf1, Eif4a3l1, Rbmyf9, Eif4a3, Rps26, Lsm1

Genes annotated directly: enables, IEA (8):
Casc3 Fxr2 Snrpc Ybx3 Zar1 Zar1l Zfp36l2 Zfp36l3

Genes annotated directly: enables, ISS; ISO (7):
Dhfr, Dhx9, Mettl3, Ncbp2, Nudt16, Pphln1, Tpr

Genes annotated directly: enables, ISS; IEA; ISO (10):
Rida, Dhx33, Park7, Tdrd7, Nsrp1, Rbm5, Sf3b6, Ppie, Adarb2, Igf2bp1

Genes annotated directly: enables, IBA; IEA; ISO (4):
- Pcbp1 (poly(rC) binding protein 1)
- Rbm4 (RNA binding motif protein 4)
- Rbpms2 (RNA binding protein with multiple splicing 2)
- Rps5 (ribosomal protein S5)

Genes annotated directly: enables, ISS; IBA; IEA; ISO (6):
N4bp1, Rbm15, Rbm25, Hnrnpll, Esrp2, Cpsf6

Genes annotated directly: enables, IEA; IBA (7):
- Edc3
- Luc7l (Luc7-like)
- Luc7l2 (LUC7-like 2 (S. cerevisiae))
- Pcf11 (PCF11 cleavage and polyadenylation factor subunit)
- Rbm42 (RNA binding motif protein 42)
- Rbm8a2 (RNA binding motif protein 8A2)
- Sf3b1 (splicing factor 3b, subunit 1)

Complexes and other annotated entities (3):
- Exon junction subcomplex magoh-y14: enables, NAS PMID:23115303
- Exon junction subcomplex Magohb-Y14: enables, NAS PMID:23115303
- WMM N6-adenosine-methyltransferase complex: enables, NAS PMID:29507755

Further genes annotated to more specific terms (127):
- Aco1 (aconitase 1)
- Angel1 (angel homolog 1)
- Angel2 (angel homolog 2)
- Arid5a (AT-rich interaction domain 5A)
- Arpp21 (cyclic AMP-regulated phosphoprotein, 21)
- Auh (AU RNA binding protein/enoyl-coenzyme A hydratase)
- Boll (boule homolog, RNA binding protein)
- Btg4 (BTG anti-proliferation factor 4)
- Carhsp1 (calcium regulated heat stable protein 1)
- Cct5 (chaperonin containing TCP1 subunit 5)
- Celf2 (CUGBP, Elav-like family member 2)
- Cpeb2 (cytoplasmic polyadenylation element binding protein 2)
- Cpeb3 (cytoplasmic polyadenylation element binding protein 3)
- Cpeb4 (cytoplasmic polyadenylation element binding protein 4)
- Cpsf1 (cleavage and polyadenylation specific factor 1)
- Cryz (crystallin, zeta)
- Csdc2 (cold shock domain containing C2, RNA binding)
- Dazap1 (DAZ associated protein 1)
- Dazl (deleted in azoospermia-like)
- Dhx36 (DEAH-box helicase 36)
- Eefsec (eukaryotic elongation factor, selenocysteine-tRNA-specific)
- Eif3d (eukaryotic translation initiation factor 3, subunit D)
- Eif4e (eukaryotic translation initiation factor 4E)
- Eif4e2 (eukaryotic translation initiation factor 4E member 2)
- Elavl2 (ELAV like RNA binding protein 2)
- Elavl3 (ELAV like RNA binding protein 3)
- Etf1 (eukaryotic translation termination factor 1)
- Exosc4 (exosome component 4)
- Exosc7 (exosome component 7)
- Exosc8 (exosome component 8)
- Exosc9 (exosome component 9)
- Fech (ferrochelatase)
- Fubp1 (far upstream element (FUSE) binding protein 1)
- Fus (fused in sarcoma)
- Gemin5 (gem nuclear organelle associated protein 5)
- Gnl3 (guanine nucleotide binding protein nucleolar 3)
- Hnrnpa2b1 (heterogeneous nuclear ribonucleoprotein A2/B1)
- Hnrnpr (heterogeneous nuclear ribonucleoprotein R)
- Hnrnpu (heterogeneous nuclear ribonucleoprotein U)
- Igf2bp2
- Igf2bp3
- Ilf3 (interleukin enhancer binding factor 3)
- Ireb2 (iron responsive element binding protein 2)
- L1td1 (LINE-1 type transposase domain containing 1)
- Larp1 (La ribonucleoprotein 1, translational regulator)
- Larp4 (La ribonucleoprotein 4)
- Larp4b (La ribonucleoprotein 4B)
- Mex3d (mex3 RNA binding family member D)
- Mir135a-1 (microRNA 135a-1)
- Mir186 (microRNA 186)
- Mir1983 (microRNA 1983)
- Mir21a (microRNA 21a)
- Mir21b (microRNA 21b)
- Mir21c (microRNA 21c)
- Mir24-1 (microRNA 24-1)
- Mir24-2 (microRNA 24-2)
- Mir466l (microRNA 466l)
- Mir505 (microRNA 505)
- Mir874 (microRNA 874)
- Mir9-1 (microRNA 9-1)
- Mirlet7g (microRNA let7g)
- mt-Ta (tRNA alanine, mitochondrial)
- mt-Tc (tRNA cysteine, mitochondrial)
- mt-Td (tRNA aspartic acid, mitochondrial)
- mt-Te (tRNA glutamic acid, mitochondrial)
- mt-Tf (tRNA phenylalanine, mitochondrial)
- mt-Tg (tRNA glycine, mitochondrial)
- mt-Th (tRNA histidine, mitochondrial)
- mt-Ti (tRNA isoleucine, mitochondrial)
- mt-Tk (tRNA lysine, mitochondrial)
- mt-Tl1 (tRNA leucine 1, mitochondrial)
- mt-Tl2 (tRNA leucine 2, mitochondrial)
- mt-Tm (tRNA methionine, mitochondrial)
- mt-Tn (tRNA asparagine, mitochondrial)
- mt-Tp (tRNA proline, mitochondrial)
- mt-Tq (tRNA glutamine, mitochondrial)
- mt-Tr (tRNA arginine, mitochondrial)
- mt-Ts1 (tRNA serine 1, mitochondrial)
- mt-Ts2 (tRNA serine 2, mitochondrial)
- mt-Tt (tRNA threonine, mitochondrial)
- mt-Tv (tRNA valine, mitochondrial)
- mt-Tw (tRNA tryptophan, mitochondrial)
- mt-Ty (tRNA tyrosine, mitochondrial)
- Myh10 (myosin, heavy polypeptide 10, non-muscle)
- n-TSaga9 (nuclear encoded tRNA serine 9 (anticodon AGA))
- n-TStga1 (nuclear encoded tRNA serine 1 (anticodon TGA))
- Nhp2 (NHP2 ribonucleoprotein)
- Nicol1 (NELL2 interacting cell ontogeny regulator 1)
- Nucleolin (nucleolin multifunctional protein)
- Pabpc1l (poly(A) binding protein, cytoplasmic 1-like)
- Pabpc4l (poly(A) binding protein, cytoplasmic 4-like)
- Prrc2a (proline-rich coiled-coil 2A)
- Pum1 (pumilio RNA-binding family member 1)
- Pum2 (pumilio RNA-binding family member 2)
- Rara (retinoic acid receptor, alpha)
- Rbm24 (RNA binding motif protein 24)
- Rbm44 (RNA binding motif protein 44)
- Rbms1 (RNA binding motif, single stranded interacting protein 1)
- Rbms2 (RNA binding motif, single stranded interacting protein 2)
- Rbms3 (RNA binding motif, single stranded interacting protein)
- Redic1 (regulator of DNA class I crossover intermediates 1)
- Rnf20 (ring finger protein 20)
- Rnf40 (ring finger protein 40)
- Rngtt (RNA guanylyltransferase and 5'-phosphatase)
- Rnps1 (RNA binding protein with serine rich domain 1)
- Rpl26 (ribosomal protein L26)
- Rpl30 (ribosomal protein L30)
- Rpl41 (ribosomal protein L41)
- Rps14 (ribosomal protein S14)
- Rps7 (ribosomal protein S7)
- Rsl1d1 (ribosomal L1 domain containing 1)
- Secisbp2 (SECIS binding protein 2)
- Secisbp2l (SECIS binding protein 2-like)
- Serbp1
- Shfl (shiftless antiviral inhibitor of ribosomal frameshifting)
- Shmt1 (serine hydroxymethyltransferase 1 (soluble))
- Syncrip (synaptotagmin binding, cytoplasmic RNA interacting protein)
- Taf15 (TATA-box binding protein associated factor 15)
- Tardbp (TAR DNA binding protein)
- Tia1 (cytotoxic granule-associated RNA binding protein 1)
- Tial1 (Tia1 cytotoxic granule-associated RNA binding protein-like 1)
- Trp53 (transformation related protein 53)
- Tut1 (terminal uridylyl transferase 1, U6 snRNA-specific)
- Unk (unkempt family zinc finger)
- Utp23 (UTP23 small subunit processome component)
- Zc3h14 (zinc finger CCCH type containing 14)
- Zfp385a (zinc finger protein 385A)

GO term: mRNA binding
Binding to messenger RNA (mRNA), an intermediate molecule between DNA and protein. mRNA includes UTR and coding sequences, but does not contain introns.
Identifier: GO:0003729
Parent terms: is a RNA binding
Child terms with annotated genes: mRNA 3'-UTR binding (127); iron-responsive element binding (3); triplet codon-amino acid adaptor activity (25); selenocysteine insertion sequence binding (8); mRNA 5'-UTR binding (29); mRNA cap binding (4); mRNA CDS binding (8); sequence-specific mRNA binding (20)
